# Glomerulonephritis, IGA

Organism: Homo sapiens
Source: Harmonizome dataset GAD Gene-Disease Associations
Association: gene-disease associations curated from genetic association studies
Measurement: genetic association by data aggregation from genome-wide association and other genetic association studies

Genes (36):
- SOX15 (SRY-box transcription factor 15)
- BDKRB1 (bradykinin receptor B1)
- HORMAD2 (HORMA domain containing 2)
- ACE (angiotensin I converting enzyme)
- C1GALT1C1 (C1GALT1 specific chaperone 1)
- PSMB8 (proteasome 20S subunit beta 8)
- TRDN (triadin)
- HMOX1 (heme oxygenase 1)
- TNR (tenascin R)
- TRAC (T cell receptor alpha constant)
- IL5RA (interleukin 5 receptor subunit alpha)
- IL1A (interleukin 1 alpha)
- NPHS1 (NPHS1 adhesion molecule, nephrin)
- NOS3 (nitric oxide synthase 3)
- HLA-DRB1 (major histocompatibility complex, class II, DR beta 1)
- GCM1 (GCM transcription factor 1)
- MTMR3 (myotubularin related protein 3)
- HCG9 (HLA complex group 9)
- TNFSF12-TNFSF13 (TNFSF12-TNFSF13 readthrough)
- HLA-B (major histocompatibility complex, class I, B)
- AGTR2 (angiotensin II receptor type 2)
- ICAM1 (intercellular adhesion molecule 1)
- CFH (complement factor H)
- TNFRSF6B (TNF receptor superfamily member 6b)
- AGTR1 (angiotensin II receptor type 1)
- C1GALT1 (core 1 synthase, glycoprotein-N-acetylgalactosamine 3-beta-galactosyltransferase 1)
- MPDU1 (mannose-P-dolichol utilization defect 1)
- TNFSF13 (TNF superfamily member 13)
- ITGA2 (integrin subunit alpha 2)
- ST6GALNAC2 (ST6 N-acetylgalactosaminide alpha-2,6-sialyltransferase 2)
- SERPINB7 (serpin family B member 7)
- AGT (angiotensinogen)
- ACOXL (acyl-CoA oxidase like)
- IL1B (interleukin 1 beta)
- TGFB1 (transforming growth factor beta 1)
- IL1RN (interleukin 1 receptor antagonist)
